Disease: Bardet-Biedl syndrome 18
Species: Homo sapiens
Database: Rat Genome Database disease ontology annotations
Description: A Bardet-Biedl syndrome that has material basis in homozygous mutation in the BBIP1 gene on chromosome 10q25.
Identifier: DOID:0110140
Synonyms: BBS18
Parent terms: is a Bardet-Biedl syndrome
Evidence codes: IAGP association of genotype and phenotype; ISS sequence or structural similarity

Genes annotated directly (1):
- BBIP1 (BBSome interacting protein 1): IAGP from ClinVar; IAGP from OMIM; IAGP from ClinVar PMID:17576681; 3 more
